GO term: chloride transmembrane transporter activity
Species: Rattus norvegicus
Database: Gene Ontology annotations
Description: Enables the transfer of chloride ions from one side of a membrane to the other.
Identifier: GO:0015108
Synonyms: chloride ion transmembrane transporter activity
Parent terms: is a monoatomic anion transmembrane transporter activity
Child terms with annotated genes: chloride channel activity (77); chloride:monoatomic cation symporter activity (23); chloride:proton antiporter activity (2); chloride:bicarbonate antiporter activity (16); sulfate:chloride antiporter activity (1)
Aspect: molecular function
Evidence codes: IBA biological aspect of ancestor; IDA direct assay; IEA electronic annotation; ISO sequence orthology; ISS sequence or structural similarity

Genes annotated directly (6):
- Slc12a5 (solute carrier family 12 member 5): enables, IEA; ISO
- Slc26a10 (solute carrier family 26, member 10): enables, IBA
- Slc26a3 (solute carrier family 26 member 3): enables, ISS; IEA; ISO
- Slc26a4 (solute carrier family 26 member 4): enables, IDA PMID:12107249; IEA; ISO
- Slc4a8 (solute carrier family 4 member 8): enables, IEA; ISO
- Ucp2 (uncoupling protein 2): enables, IEA; ISO

Genes annotated directly: enables, IEA (9):
Clcn1, Clcn2, Clcn3, Clcn4, Clcn5, Clcn6, Clcn7, Clcnka, Clcnkb

Genes annotated directly: enables, ISO (4):
Slc25a14, Slc4a2, Slc26a6, Slc25a27

Genes annotated directly: enables, ISS; ISO (4):
- Cftr (CF transmembrane conductance regulator)
- Slc4a1 (solute carrier family 4 member 1 (Diego blood group))
- Slc26a1 (solute carrier family 26 member 1)
- Slc1a1 (solute carrier family 1 member 1)

Further genes annotated to more specific terms (94):
Slc17a8, Slc12a4, Gabra6, Ttyh1, Slc12a6, Gabrr3, Ano7, Gabrg2, Ano10, Clca1, Slc17a6, Clic2, Gabrb1, Slc6a11, Ano2, Clic4, Glra4, Slc26a2, Best3, Slc1a4, Ano6, Slc12a3, Slc22a3, Gabrr1, Slc6a1,
Slc6a6, Gabra2, Slc6a12, Gabra3, Gabrr2, Slc6a18, Slc6a13, Slc6a3, Clcc1, Ano1, Gabrg3, Gabrb2, Chgb, Oca2, Glrb, Slc6a4, Slc6a8, Pacc1, Glra2, Ano4, Slc12a2, Slc18a2, Bsnd, Slc12a9, Slc12a8,
Best1, Gabrp, Slc17a7, Gabra1, Gabra5, Gabrd, Slc26a5, Clic3, Clic6, Slc12a1, Clca4l, Slc4a10, Ttyh3, Slc22a1, Slc26a11, Clic1, Clca4, Tmc4, Clic5, Mfsd8, Slc4a9, Ttyh2, Glra3, Ano5, Slc26a9,
Best4, Slc12a7, Gabre, Slc18a1, Glra1, Best2, Gabrb3, Slc26a7, Clca5, Aqp6, Ano8, Slc4a3, Gabrq, Slc1a7, Ano9, Slc26a8, Clca2, Clns1a, Slc6a2
